cellular response to oleic acid
Candida albicans SC5314, Gene Ontology annotations

Any process that results in a change in state or activity of a cell (in terms of movement, secretion, enzyme production, gene expression, etc.) as a result of an oleic acid stimulus.

Identifier: GO:0071400
Synonyms: cellular response to oleate
Parent terms: is a response to oleic acid; is a cellular response to fatty acid
Aspect: biological process
Evidence codes: IMP mutant phenotype

Genes annotated directly (1):
- SOK1 (Sok1p): acts upstream of or within, IMP PMID:41294332
